Transcription factor: ZFHX4 (zinc finger homeobox 4)
Organism: Homo sapiens
Source: ChEA3, GTEx co-expression library
Content: the 300 genes whose expression follows the factor's most closely across GTEx samples

Co-expressed genes (300):
TENM3, ZFHX4-AS1, ZEB1, DOCK7, RASSF8, GTF2H5, SPART, VAMP8, VPS35L, PCDH18, SLC38A6, TEAD1, MARK2, CDC14B, SH2D3A, F11R, LAMA4, BMI1, DDR2, HOXC8, SGCB, FEZ2, IMPACT, DYNC2H1, PEX12,
RPS6KC1, KCNK2, FGF2, DSEL, PABPC5, NBEAL2, EHBP1, HOXC6, GOPC, NDN, PRKD1, KATNAL1, SYTL1, VGLL3, TRABD, FGD5-AS1, COPS8, LAMC1, ARRDC1, ZFR, ENOX1, FTO, SGCE, ARMCX1, ZCCHC24,
RECK, DNAAF9, EIF2AK4, PTGFR, SPINT1-AS1, PHAX, BBS10, DIP2C, CYP2U1, LIMK2, EEF1AKMT1, FBN1, OSBPL2, PARD3B, RNF44, ASPH, CDC42BPA, SBF2, BAZ1B, RASSF7, SUSD6, SEPTIN11, TRAM2-AS1, LRP1, RAB11FIP1,
HTRA1, TSEN54, ZNF501, FSTL1, COL5A2, LINC03124, PCDHGA12, HEATR5A, KLHL20, FRS2, RHOBTB3, CLMP, PROSER1, TMEM106B, SIRT7, PCDHGA11, LAMC1-AS1, JMJD7, ITSN1, PCDHGA10, PRKCA, LYPLA2, SPIN2A, TAOK1, PCDHGA4,
NFYB, PCDHGB7, ESF1, CNTLN, FAM149B1, OLFML3, RBM43, CDH1, RPGRIP1L, DHFR2, SUCLG2-DT, RAD9A, APPBP2, ZMYM4, SETD7, SEMA3C, SYNGR2, EXTL2, LLGL2, ARHGAP27, TCF12, CDC42BPG, LINC01111, RAB30, RHBDF2,
IL6ST, TK2, CRB3, DGKA, MPZL3, KDF1, AP1M2, CLUHP3, EXOC5, PRKD2, GALNT3, ZNF583, ZNHIT6, CCDC127, RABL3, CHM, DNAAF10, FAM161B, AFAP1, SH3BP1, C6orf120, TMEM238, PTPN11, DIRC1, SHOX2,
RRAGA, DIS3L, PSD4, MBNL2, SPINT1, TCAF1, SYK, REV3L, MBTPS2, ELMO3, ADAMTSL1, TMEM42, DCUN1D4, GRK2, CC2D2A, NAV3, MPDZ, CCBE1, LINC02482, OCLN, CYTH1, ZZZ3, ZBTB7B, LINC00601, CTHRC1,
CHMP4C, SVEP1, CZIB, DPY19L4, WDR35, RCN1, FAM120C, ANKRD28, DNM2, TET3, PFDN4, LRP12, COL6A3, SIPA1L3, ESRP1, FBXL7, DIPK1A, COL12A1, RDH13, ZFAND2B, KLHL5, HCP5, MSANTD4, ZNF621, ZNF565,
HOXC-AS2, PRRX1, NEGR1, NT5E, FAP, HTR7P1, ALS2CL, PSMG3-AS1, RPS6KB2, TSTD1, ZNF354C, GPX8, SEC23A, NF1, C1orf210, ERCC4, CCDC25, RTL6, CAMLG, MBD5, SIM1, ITSN2, STX2, GAS6-DT, GSPT2,
ADAM12, IFT38, ZNF239, ATP2A3, ADAMTS12, GRHL2, TAPBP, MAP3K1, LRRC34, GOLM2, SOCS5, FAM20B, MACROH2A1, PCNX4, PAPPA, HCFC2, ZNF197, SSB, TNPO1, LINC01117, DENND2D, VAV3, ZNF470, VPS37B, PXDN,
PCDHGB4, NID2, LARGE2, PRSS8, AXL, WBP4, MIGA2, TRAM2, TMEM230, CEP57L1, LINC00517, DEF6, SCNN1A, ZNF644, DAPP1, TWIST2, OVOL2, RAD21-AS1, CELSR1, VPS16, IFT54, PPP1CA, ZNF568, CCDC12, DBN1,
PRKD3, MXRA8, AADAT, LYRM4-AS1, FHDC1, ANO9, C1GALT1C1L, TRAPPC14, SLC16A5, SRR, ESRP2, SCAMP2, ARHGEF5, ZHX3, COL1A2, B4GALT3, HOXC5, PPP1R13B, N4BP1, PCOLCE, ANGPT1, SGPP2, ZC3H13, PRR14, ZKSCAN2
